DDT
Homo sapiens, miEAA, NPInter mature

microRNAs (24):
hsa-miR-1-3p hsa-miR-1185-5p hsa-miR-1226-3p hsa-miR-138-2-3p hsa-miR-149-3p hsa-miR-205-3p hsa-miR-206 hsa-miR-3159 hsa-miR-3185 hsa-miR-320a-3p hsa-miR-320b hsa-miR-320c hsa-miR-320d hsa-miR-320e hsa-miR-33a-3p hsa-miR-409-3p hsa-miR-4307 hsa-miR-513a-3p hsa-miR-520g-3p hsa-miR-520h hsa-miR-613 hsa-miR-640 hsa-miR-99a-3p hsa-miR-99b-3p
